Organism: Mus musculus
Source: Mouse Genome Informatics, Mammalian Phenotype annotations of single-gene genotypes

Genes whose perturbation gives this phenotype (28):
- Abca12 (ATP-binding cassette, sub-family A member 12): Abca12<smsk>/Abca12<smsk> PMID:27551807
- Acer1 (alkaline ceramidase 1): Acer1<tm1a(EUCOMM)Wtsi>/Acer1<tm1a(EUCOMM)Wtsi> PMID:27126290
- Alox12b (arachidonate 12-lipoxygenase, 12R type): Alox12b<mmy>/Alox12b<mmy> PMID:17429434
- ap (alopecia periodica): ap/ap
- Aqp2 (aquaporin 2): Aqp2<tm1(cre)Blyg>/Aqp2<tm1(cre)Blyg> PMID:17229678
- Avpr2 (arginine vasopressin receptor 2): Avpr2<tm1Jwe>/Y PMID:11104789
- Awat2 (acyl-CoA wax alcohol acyltransferase 2): Awat2<tm1.2Golc>/Awat2<tm1.2Golc> PMID:32851726; Awat2<tm1.2Golc>/Y PMID:32851726
- Card14 (caspase recruitment domain family, member 14): Card14<em9Lutzy>/Card14<+> PMID:29689250; Card14<em9Lutzy>/Card14<em9Lutzy> PMID:29689250
- Cyp7a1 (cytochrome P450, family 7, subfamily a, polypeptide 1): Cyp7a1<tm1Rus>/Cyp7a1<tm1Rus> PMID:8663429
- Dgat2 (diacylglycerol O-acyltransferase 2): Dgat2<tm1Far>/Dgat2<tm1Far> PMID:14668353
- Egfr (epidermal growth factor receptor): Egfr<tm1Rdk>/Egfr<tm1Rdk> PMID:7630400
- Flg (filaggrin): Flg<ft>/Flg<ft> PMID:24084074; Flg<tm1Amag>/Flg<tm1Amag> PMID:22409988
- Foxp3 (forkhead box P3): Foxp3<m1Btlr>/Y
- Gba1 (glucosylceramidase beta 1): Gba1<tm1Ggb>/Gba1<tm1Ggb> PMID:14578207
- Gsdma3 (gasdermin A3): Gsdma3<M2Btlr>/Gsdma3<M2Btlr>
- Hap1 (huntingtin-associated protein 1): Hap1<tm1Hay>/Hap1<tm1Hay> PMID:11971876
- Lbr (lamin B receptor): Lbr<ic-J>/Lbr<ic-J> PMID:17403717
- Mir205 (microRNA 205): Mir205<tm1.2Mtm>/Mir205<tm1.2Mtm> PMID:24116130
- Nfkbia (nuclear factor of kappa light polypeptide gene enhancer in B cells inhibitor, alpha): Nfkbia<tm1Fey>/Nfkbia<tm1Fey> PMID:11067893; Nfkbia<tm1Stw>/Nfkbia<tm1Stw> PMID:8628301
- Pcca (propionyl-Coenzyme A carboxylase, alpha polypeptide): Pcca<tm1Tmiy>/Pcca<tm1Tmiy> PMID:11461925
- Pnpla1 (patatin-like phospholipase domain containing 1): Pnpla1<tm1.1Fpwr>/Pnpla1<tm1.1Fpwr> PMID:27751867
- Prss8 (serine protease 8 (prostasin)): Prss8<fr>/Prss8<tm1.1Hum> PMID:20201958
- Rgsc836: Rgsc836/Rgsc836<+>
- Scd1 (stearoyl-Coenzyme A desaturase 1): Scd1<ab-Xyk>/Scd1<ab-Xyk> PMID:15278437; Scd1<ab-2J>/Scd1<ab-2J> PMID:10854228; Scd1<ab-J>/Scd1<ab-J> PMID:10854228
- Sdr9c7 (4short chain dehydrogenase/reductase family 9C, member 7): Sdr9c7<em1Maak>/Sdr9c7<em1Maak> PMID:31671075
- St14 (suppression of tumorigenicity 14 (colon carcinoma)): St14<tm1Bug>/St14<tm1Bug> PMID:12032844
- Trpv3 (transient receptor potential cation channel, subfamily V, member 3): Trpv3<tm1.2Clph>/Trpv3<tm1.2Clph> PMID:20403327
- Wc (waved coat): Wc/Wc<+>

Phenotype: dry skin
skin characterized by the lack of natural or normal moisture
Identifier: MP:0003853
Synonyms: xerosis
Parent terms: is a abnormal skin appearance
